Organism: Bos taurus
Source: Gene Ontology annotations
Aspect: biological process
Evidence codes: IEA electronic annotation

Genes annotated directly (3):
- NRP2 (neuropilin 2): involved in, IEA
- SIX1 (SIX homeobox 1): involved in, IEA
- SIX4 (SIX homeobox 4): involved in, IEA

GO term: trigeminal ganglion development
The process whose specific outcome is the progression of a trigeminal ganglion over time, from its formation to the mature structure.
Identifier: GO:0061551
Parent terms: is a cranial ganglion development
